G protein-coupled estrogen receptor activity
Rattus norvegicus, Gene Ontology annotations

Combining with estrogen and transmitting the signal across the membrane by activating an associated G-protein; promotes the exchange of GDP for GTP on the alpha subunit of a heterotrimeric G-protein complex.

Identifier: GO:0038054
Synonyms: G-protein coupled estrogen receptor activity
Parent terms: is a G protein-coupled receptor activity
Aspect: molecular function
Evidence codes: IDA direct assay

Genes annotated directly (1):
- Gper1 (G protein-coupled estrogen receptor 1): enables, IDA PMID:23283935
